Transcription factor: THAP11 (THAP domain containing 11) (part 3 of 3)
Species: Homo sapiens
Database: TFLink, small- and large-scale evidence

Targets, continued:
RHBDD1, RHBDD2, RHBDD3, RHBDF1, RHBG, RHEB, RHEX, RHO, RHOA, RHOB, RHOBTB3, RHOC, RHOF, RHOG, RHOT1, RHOT2, RIBC1, RIC8A, RIC8B, RICTOR, RIDA, RIF1, RIGI, RILP, RILPL1,
RIMOC1, RIN1, RING1, RINL, RINT1, RIOK1, RIOK2, RIOK3, RIOX1, RIPK1, RIPK2, RIPK4, RIPOR1, RIT1, RITA1, RLF, RLIG1, RLIM, RMC1, RMDN1, RMDN2, RMDN3, RMI1, RMI2, RMND1,
RMND5A, RMND5B, RMP64, RNASE11, RNASE2, RNASE4, RNASEH1, RNASEH2A, RNASEH2C, RNASEK, RNASEK-C17orf49, RNASET2, RND2, RND3, RNF10, RNF103, RNF11, RNF111, RNF113A, RNF114, RNF115, RNF121, RNF123, RNF126, RNF128,
RNF13, RNF130, RNF138, RNF139, RNF14, RNF141, RNF144B, RNF145, RNF149, RNF151, RNF166, RNF167, RNF168, RNF181, RNF185, RNF187, RNF19A, RNF19B, RNF2, RNF20, RNF208, RNF213, RNF214, RNF215, RNF216,
RNF220, RNF227, RNF24, RNF25, RNF26, RNF31, RNF34, RNF38, RNF4, RNF40, RNF41, RNF43, RNF5, RNF6, RNF7, RNF8, RNFT2, RNGTT, RNH1, RNMT, RNPC3, RNPEP, RNPS1, RO60, ROBO1,
ROBO3, ROCK1, ROGDI, ROM1, ROMO1, RORC, RP2, RP9, RPA1, RPA2, RPA3, RPAIN, RPAP1, RPAP2, RPAP3, RPE, RPF1, RPF2, RPGR, RPGRIP1L, RPH3A, RPH3AL, RPIA, RPL10, RPL10A,
RPL11, RPL12, RPL13, RPL13A, RPL14, RPL15, RPL17, RPL17-C18orf32, RPL18, RPL18A, RPL19, RPL21, RPL22, RPL22L1, RPL23, RPL23A, RPL24, RPL26, RPL26L1, RPL27, RPL27A, RPL28, RPL29, RPL3, RPL30,
RPL31, RPL32, RPL34, RPL35, RPL36, RPL36A, RPL36A-HNRNPH2, RPL36AL, RPL37, RPL37A, RPL38, RPL39, RPL4, RPL41, RPL5, RPL6, RPL7, RPL7A, RPL7L1, RPL8, RPL9, RPLP0, RPLP1, RPLP2, RPN1,
RPN2, RPP14, RPP21, RPP25L, RPP30, RPP38, RPP40, RPRD1A, RPRD1B, RPRD2, RPRM, RPS10, RPS10-NUDT3, RPS11, RPS12, RPS13, RPS14, RPS15, RPS15A, RPS16, RPS17, RPS18, RPS19, RPS19BP1, RPS2,
RPS20, RPS21, RPS23, RPS24, RPS25, RPS26, RPS27, RPS27A, RPS27L, RPS28, RPS29, RPS3, RPS3A, RPS4X, RPS4Y1, RPS5, RPS6, RPS6KA1, RPS6KA3, RPS6KA4, RPS6KA5, RPS6KB1, RPS6KB2, RPS6KC1, RPS6KL1,
RPS7, RPS8, RPS9, RPSA, RPTOR, RPUSD1, RPUSD2, RPUSD3, RPUSD4, RRAGA, RRAGB, RRAGC, RRAS, RRAS2, RRBP1, RREB1, RRM1, RRM2B, RRN3, RRP1, RRP12, RRP15, RRP1B, RRP36, RRP7A,
RRP8, RRP9, RRS1, RSAD1, RSBN1, RSBN1L, RSF1, RSL1D1, RSL24D1, RSPH3, RSPRY1, RSRC1, RSRC2, RSRP1, RSU1, RTBDN, RTCA, RTCB, RTEL1, RTEL1-TNFRSF6B, RTF1, RTF2, RTKN, RTKN2, RTL10,
RTL8C, RTN2, RTN3, RTN4, RTN4IP1, RTN4R, RTRAF, RTTN, RUBCN, RUFY1, RUFY2, RUFY3, RUFY4, RUMY1, RUNDC1, RUNDC3A, RUNX1, RUSC1, RUSF1, RUVBL1, RUVBL2, RWDD1, RWDD2B, RWDD3, RWDD4,
RXFP3, RXFP4, RXRB, RXYLT1, RYK, S100A1, S100A11, S100A13, S100A14, S100A2, S100P, S100PBP, SAA4, SAAL1, SAC3D1, SACK1D, SACK1E, SACK1G, SACK1H, SACM1L, SACS, SAE1, SAFB, SAFB2, SALL4,
SAMD11, SAMD12, SAMD13, SAMD14, SAMD15, SAMD3, SAMD4B, SAMD8, SAMM50, SAMTOR, SAP130, SAP18, SAP30, SAP30BP, SAP30L, SAR1A, SAR1B, SARAF, SARDH, SARM1, SARNP, SARS1, SARS2, SART1, SART3,
SASS6, SAT1, SAT2, SATB1, SATB2, SAV1, SAXO1, SAXO2, SBDS, SBF1, SBNO1, SBNO2, SC5D, SCAF1, SCAF11, SCAF4, SCAF8, SCAI, SCAMP1, SCAMP3, SCAMP4, SCAMP5, SCAND1, SCAND3, SCAP,
SCARA5, SCARB1, SCD, SCFD1, SCFD2, SCG2, SCG3, SCGB2A2, SCGN, SCLT1, SCLY, SCMH1, SCML1, SCN2A, SCN3A, SCN3B, SCN4A, SCNM1, SCNN1A, SCNN1G, SCO1, SCO2, SCP2, SCRIB, SCRN2,
SCRN3, SCRT1, SCUBE1, SCYL1, SCYL2, SCYL3, SDAD1, SDC1, SDC2, SDCBP, SDCBP2, SDCCAG8, SDE2, SDF2, SDF2L1, SDF4, SDHA, SDHAF1, SDHAF2, SDHAF3, SDHAF4, SDHB, SDHC, SDHD, SDK1,
SDK2, SDR39U1, SDSL, SEC11A, SEC11C, SEC13, SEC14L1, SEC14L5, SEC16A, SEC16B, SEC22A, SEC22B, SEC23A, SEC23B, SEC23IP, SEC24A, SEC24B, SEC24C, SEC31A, SEC61A1, SEC61A2, SEC61B, SEC61G, SEC62, SEC63,
SECISBP2, SECISBP2L, SEH1L, SEL1L, SELENOH, SELENOI, SELENOK, SELENOM, SELENOO, SELENOP, SELENOS, SELENOT, SELENOW, SEM1, SEMA3B, SEMA3C, SEMA3F, SEMA3G, SEMA4B, SEMA4C, SEMA5B, SEMA6A, SEMA7A, SENP1, SENP2,
SENP3, SENP5, SENP6, SENP7, SENP8, SEPHS1, SEPSECS, SEPTIN1, SEPTIN10, SEPTIN11, SEPTIN2, SEPTIN7, SEPTIN8, SEPTIN9, SERAC1, SERBP1, SERF2, SERGEF, SERINC1, SERINC3, SERINC4, SERINC5, SERP1, SERPINA1, SERPINA10,
SERPINA11, SERPINA7, SERPINB1, SERPINB6, SERPINB8, SERPINB9, SERPINE1, SERPINF1, SERPINF2, SERPINH1, SERPINI1, SERTAD1, SERTAD2, SERTAD3, SESN1, SESN2, SET, SETBP1, SETD1A, SETD2, SETD3, SETD4, SETD5, SETD6, SETD9,
SETDB1, SETDB2, SETMAR, SETX, SEZ6, SEZ6L, SEZ6L2, SF1, SF3A1, SF3A2, SF3A3, SF3B1, SF3B2, SF3B3, SF3B4, SF3B5, SF3B6, SFI1, SFPQ, SFR1, SFRP4, SFSWAP, SFT2D1, SFT2D2, SFT2D3,
SFXN1, SFXN2, SFXN3, SFXN5, SGCB, SGF29, SGK1, SGK3, SGMS1, SGO1, SGO2, SGPL1, SGPP1, SGSH, SGSM3, SGTA, SH2B1, SH2B2, SH2B3, SH2D2A, SH2D3A, SH2D3C, SH2D5, SH2D6, SH2D7,
SH3BGR, SH3BGRL2, SH3BGRL3, SH3BP1, SH3BP2, SH3BP4, SH3BP5L, SH3D19, SH3GL1, SH3GLB1, SH3KBP1, SH3PXD2B, SH3RF2, SH3TC1, SH3YL1, SHANK2, SHARPIN, SHB, SHBG, SHC1, SHCBP1, SHF, SHFL, SHH, SHISA5,
SHKBP1, SHLD1, SHLD2, SHLD3, SHMT1, SHMT2, SHOC1, SHOC2, SHPK, SHPRH, SHQ1, SHROOM1, SHTN1, SIAE, SIAH2, SIDT2, SIGIRR, SIGMAR1, SIK2, SIKE1, SIL1, SIN3A, SIN3B, SINHCAF, SIPA1,
SIPA1L1, SIPA1L3, SIRAL1, SIRAL2, SIRPA, SIRT1, SIRT2, SIRT3, SIRT4, SIRT5, SIRT6, SIRT7, SIVA1, SIX1, SIX5, SKA1, SKA2, SKA3, SKAP2, SKI, SKIC2, SKIC3, SKIC8, SKIDA1, SKIL,
SKP1, SKP2, SLAIN2, SLBP, SLC10A3, SLC10A7, SLC11A2, SLC12A1, SLC12A2, SLC12A4, SLC12A6, SLC12A7, SLC13A3, SLC13A5, SLC14A2, SLC15A4, SLC16A1, SLC16A13, SLC16A3, SLC17A2, SLC17A5, SLC17A6, SLC17A7, SLC17A9, SLC18B1,
SLC19A1, SLC19A2, SLC1A4, SLC1A5, SLC20A2, SLC22A11, SLC22A23, SLC22A3, SLC22A31, SLC22A4, SLC23A1, SLC23A2, SLC24A1, SLC25A1, SLC25A10, SLC25A11, SLC25A12, SLC25A14, SLC25A15, SLC25A16, SLC25A17, SLC25A19, SLC25A20, SLC25A22, SLC25A23,
SLC25A25, SLC25A26, SLC25A27, SLC25A3, SLC25A32, SLC25A33, SLC25A35, SLC25A36, SLC25A37, SLC25A38, SLC25A39, SLC25A4, SLC25A40, SLC25A42, SLC25A43, SLC25A44, SLC25A45, SLC25A46, SLC25A5, SLC25A51, SLC25A53, SLC25A6, SLC26A11, SLC26A2, SLC26A6,
SLC27A1, SLC27A4, SLC27A5, SLC29A1, SLC29A2, SLC2A1, SLC2A11, SLC2A13, SLC2A4, SLC2A4RG, SLC2A8, SLC2A9, SLC30A10, SLC30A5, SLC30A6, SLC30A7, SLC30A9, SLC31A1, SLC31A2, SLC33A1, SLC33A2, SLC34A1, SLC34A2, SLC34A3, SLC35A1,
SLC35A2, SLC35A3, SLC35A4, SLC35A5, SLC35B1, SLC35B2, SLC35B3, SLC35B4, SLC35C1, SLC35D1, SLC35E1, SLC35E2A, SLC35E2B, SLC35E3, SLC35F5, SLC35F6, SLC35H1, SLC36A1, SLC36A4, SLC37A2, SLC37A3, SLC38A1, SLC38A10, SLC38A11, SLC38A12,
SLC38A2, SLC38A6, SLC38A7, SLC38A9, SLC39A1, SLC39A10, SLC39A11, SLC39A13, SLC39A14, SLC39A3, SLC39A4, SLC39A6, SLC39A7, SLC39A8, SLC39A9, SLC3A2, SLC40A1, SLC41A1, SLC41A2, SLC41A3, SLC44A1, SLC44A4, SLC45A4, SLC46A1, SLC48A1,
SLC4A1AP, SLC4A2, SLC4A5, SLC4A7, SLC4A8, SLC50A1, SLC51A, SLC51B, SLC52A2, SLC52A3, SLC5A2, SLC5A6, SLC60A1, SLC60A2, SLC61A1, SLC66A1, SLC66A2, SLC66A3, SLC67A1, SLC67A2, SLC68A1, SLC6A12, SLC6A15, SLC6A6, SLC6A8,
SLC71A1, SLC71A2, SLC71A3P, SLC75A1, SLC7A11, SLC7A5, SLC7A6, SLC7A6OS, SLC7A7, SLC8A2, SLC8B1, SLC9A1, SLC9A5, SLC9A6, SLC9A7, SLC9A8, SLC9B1, SLC9D1, SLCO2B1, SLCO4A1, SLF1, SLF2, SLIRP, SLIRP-OT1, SLMAP,
SLTM, SLU7, SLX4, SLX4IP, SLX9, SMAD1, SMAD2, SMAD3, SMAD4, SMAD5, SMAD6, SMAD7, SMAGP, SMAP1, SMAP2, SMARCA1, SMARCA2, SMARCA4, SMARCA5, SMARCAD1, SMARCAL1, SMARCC1, SMARCC2, SMARCD1, SMARCD2,
SMARCD3, SMARCE1, SMC1A, SMC2, SMC3, SMC4, SMC6, SMCHD1, SMCO4, SMCR8, SMDT1, SMG1, SMG5, SMG6, SMG7, SMG8, SMG9, SMIM10L1, SMIM12, SMIM13, SMIM14, SMIM15, SMIM19, SMIM20, SMIM26,
SMIM30, SMIM5, SMIM7, SMIM8, SMLR1, SMN1, SMNDC1, SMO, SMOC1, SMOX, SMPD1, SMPD2, SMPD3, SMPD4, SMS, SMU1, SMUG1, SMURF1, SMURF2, SMYD4, SMYD5, SNAI1, SNAP23, SNAP29, SNAP47,
SNAPC1, SNAPC2, SNAPC3, SNAPC4, SNAPC5, SNAPIN, SND1, SNF8, SNIP1, SNRK, SNRNP200, SNRNP27, SNRNP35, SNRNP40, SNRNP48, SNRNP70, SNRPA, SNRPA1, SNRPB, SNRPB2, SNRPC, SNRPD1, SNRPD2, SNRPD3, SNRPE,
SNRPF, SNRPG, SNRPN, SNTB2, SNTG1, SNU13, SNUPN, SNURF, SNW1, SNX1, SNX10, SNX11, SNX12, SNX13, SNX14, SNX15, SNX16, SNX17, SNX18, SNX2, SNX25, SNX27, SNX29, SNX3, SNX30,
SNX31, SNX4, SNX5, SNX6, SNX7, SNX8, SNX9, SOAT1, SOAT2, SOCS1, SOCS3, SOCS4, SOCS5, SOCS6, SOCS7, SOD1, SOD2, SON, SORBS1, SORBS3, SORCS2, SORD, SORL1, SORT1, SOS1,
SOS2, SOWAHC, SOWAHD, SOX13, SOX18, SOX6, SOX7, SOX9, SP1, SP100, SP140L, SP2, SP3, SP4, SP5, SP6, SP7, SP8, SPA17, SPACA5, SPACA6, SPACA9, SPAG1, SPAG16, SPAG4,
SPAG7, SPAG8, SPAG9, SPART, SPAST, SPATA1, SPATA12, SPATA17, SPATA2, SPATA20, SPATA24, SPATA33, SPATA4, SPATA6L, SPATA7, SPATS2, SPATS2L, SPC24, SPC25, SPCS1, SPCS2, SPCS3, SPDL1, SPECC1, SPECC1L,
SPEF1, SPEF2, SPEG, SPG11, SPG21, SPG7, SPHK1, SPHK2, SPICE1, SPIDR, SPIN2B, SPIN3, SPIN4, SPMIP6, SPNS1, SPOCD1, SPOCK2, SPON2, SPOP, SPOUT1, SPPL2A, SPPL2B, SPPL3, SPRED1, SPRED2,
SPRING, SPRTN, SPRY1, SPRY2, SPRY4, SPRYD3, SPRYD4, SPRYD7, SPSB2, SPSB3, SPTAN1, SPTB, SPTBN4, SPTLC1, SPTLC2, SPTY2D1, SQLE, SQSTM1, SRA1, SRARP, SRBD1, SRCAP, SRCIN1, SRD5A1, SRD5A3,
SREBF1, SREBF2, SREK1, SREK1IP1, SRF, SRFBP1, SRGAP1, SRGAP2, SRGAP3, SRI, SRM, SRP14, SRP19, SRP54, SRP68, SRP72, SRP9, SRPK1, SRPK2, SRPRA, SRPRB, SRR, SRRD, SRRM1, SRRM2,
SRRM3, SRRM5, SRRT, SRSF1, SRSF10, SRSF11, SRSF2, SRSF3, SRSF4, SRSF5, SRSF6, SRSF9, SRXN1, SS18, SS18L1, SSB, SSBP1, SSBP3, SSBP4, SSC4D, SSH2, SSH3, SSNA1, SSR1, SSR2,
SSR3, SSR4, SSRP1, SSTR5, SSU72, SSUH2, SSX2IP, ST13, ST20, ST3GAL1, ST3GAL2, ST3GAL3, ST3GAL5, ST6GAL1, ST6GALNAC2, ST6GALNAC4, ST6GALNAC6, ST7, ST7L, STAG1, STAG2, STAG3, STAM, STAM2, STAMBP,
STAP2, STAR, STARD10, STARD3, STARD3NL, STARD4, STARD6, STARD7, STAT1, STAT2, STAT3, STAU1, STAU2, STC2, STEAP1, STEAP1B, STEAP2, STEEP1, STIL, STIM1, STIM2, STIP1, STK10, STK11, STK11IP,
STK16, STK17A, STK17B, STK25, STK32C, STK33, STK35, STK36, STK38L, STK4, STK40, STKLD1, STMN1, STMN3, STMP1, STN1, STOML1, STOML2, STOX2, STRADA, STRADB, STRAP, STRBP, STRIP1, STRN,
STRN3, STRN4, STT3A, STT3B, STUB1, STUM, STX10, STX12, STX16, STX16-NPEPL1, STX17, STX18, STX1B, STX2, STX3, STX4, STX6, STX8, STXBP1, STXBP2, STXBP3, STXBP4, STXBP5, STXBP5L, STYX,
STYXL1, SUB1, SUCLG1, SUCO, SUDS3, SUFU, SUGCT, SUGP1, SUGP2, SUGT1, SULF2, SULT1A2, SULT2A1, SULT2B1, SULT6B1, SUMF1, SUMF2, SUMO1, SUMO2, SUN1, SUN2, SUN3, SUOX, SUPT16H, SUPT20H,
SUPT3H, SUPT4H1, SUPT5H, SUPT6H, SUPT7L, SUPV3L1, SURF1, SURF2, SURF4, SUSD6, SUV39H1, SUV39H2, SUZ12, SV2A, SVIL, SVIP, SVOP, SWI5, SWT1, SYAP1, SYBU, SYCE3, SYCP2, SYDE1, SYF2,
SYMPK, SYN1, SYNCRIP, SYNDIG1L, SYNE1, SYNGAP1, SYNGR2, SYNGR4, SYNJ1, SYNJ2BP, SYNJ2BP-COX16, SYNM, SYNPR, SYNRG, SYP, SYPL2, SYS1, SYS1-DBNDD2, SYT11, SYT14, SYT17, SYT3, SYT5, SYT7, SYT8,
SYTL1, SYVN1, SZRD1, SZT2, TAB1, TAB2, TAB3, TACC3, TACO1, TADA1, TADA2B, TADA3, TAF1, TAF10, TAF11, TAF12, TAF13, TAF15, TAF1A, TAF1B, TAF1C, TAF1D, TAF2, TAF3, TAF4,
TAF5, TAF5L, TAF6, TAF6L, TAF7, TAF8, TAF9, TAFA2, TAFA4, TAFA5, TAFAZZIN, TALDO1, TAMALIN, TAMM41, TANC1, TANGO6, TANK, TAOK1, TAOK2, TAOK3, TAP1, TAP2, TAPBPL, TAPT1, TARBP2,
TARDBP, TARS1, TARS2, TARS3, TAS1R1, TAS2R14, TASOR, TASOR2, TASP1, TATDN1, TATDN2, TATDN3, TAX1BP1, TAX1BP3, TBC1D10B, TBC1D12, TBC1D13, TBC1D14, TBC1D15, TBC1D16, TBC1D17, TBC1D19, TBC1D2, TBC1D22A, TBC1D22B,
TBC1D23, TBC1D25, TBC1D2B, TBC1D31, TBC1D5, TBC1D7, TBC1D8, TBC1D8B, TBC1D9, TBC1D9B, TBCB, TBCC, TBCCD1, TBCD, TBCE, TBCEL, TBCK, TBK1, TBKBP1, TBL1X, TBL1XR1, TBL2, TBL3, TBP, TBPL1,
TBX1, TBX10, TBX3, TBX6, TBXAS1, TCAF1, TCAF2C, TCAIM, TCEA1, TCEA2, TCEA3, TCEANC, TCEANC2, TCERG1, TCF12, TCF19, TCF3, TCF4, TCFL5, TCHP, TCIM, TCN2, TCOF1, TCP1, TCTA,
TCTN1, TCTN2, TCTN3, TDG, TDP1, TDP2, TDRD10, TDRD7, TDRKH, TDRP, TEAD1, TEAD2, TEAD3, TEAD4, TECPR1, TECPR2, TECR, TEDC1, TEDC2, TEF, TEFM, TELO2, TEN1, TENT2, TENT4B,
TEPSIN, TERF1, TERF2, TERF2IP, TESC, TESK1, TESMIN, TET1, TET3, TEX10, TEX14, TEX19, TEX2, TEX22, TEX261, TEX264, TEX30, TEX38, TEX48, TEX9, TF, TFAM, TFB1M, TFB2M, TFCP2,
TFDP1, TFEB, TFG, TFIP11, TFPI, TFPT, TFR2, TFRC, TGDS, TGFA, TGFBI, TGFBR1, TGFBR3, TGIF1, TGIF2, TGM2, TGOLN2, TGS1, THADA, THAP1, THAP10, THAP11, THAP12, THAP2, THAP3,
THAP4, THAP5, THAP6, THAP7, THAP8, THAP9, THBS3, THBS4, THEM4, THEM6, THG1L, THNSL1, THOC1, THOC2, THOC3, THOC5, THOC7, THOP1, THPO, THRA, THRAP3, THRB, THSD4, THTPA, THUMPD1,
THUMPD2, THUMPD3, THYN1, TIA1, TIAL1, TICAM1, TICAM2, TICRR, TIFA, TIGAR, TIGD1, TIGD2, TIGD4, TIGD5, TIGD6, TIGD7, TIMM10, TIMM10B, TIMM13, TIMM17A, TIMM21, TIMM22, TIMM23, TIMM23B, TIMM29,
TIMM44, TIMM50, TIMM8A, TIMM8B, TIMM9, TIMMDC1, TIMP2, TIMP3, TIMP4, TINF2, TIPARP, TIPE1, TIPE2, TIPIN, TIPRL, TIRAP, TJAP1, TJP2, TJP3, TK1, TK2, TKFC, TLCD1, TLCD3A, TLCD3B,
TLCD5, TLDC2, TLE1, TLE4, TLE6, TLK1, TLK2, TLL2, TLN1, TLN2, TLNRD1, TLR9, TLX2, TM2D1, TM2D3, TM4SF5, TM7SF2, TM7SF3, TM9SF1, TM9SF2, TM9SF3, TM9SF4, TMA16, TMA7, TMBIM1,
TMBIM4, TMBIM6, TMC4, TMC6, TMC7, TMC8, TMCC1, TMCC2, TMCC3, TMCO1, TMCO4, TMCO6, TMED1, TMED10, TMED2, TMED3, TMED4, TMED5, TMED7, TMED8, TMED9, TMEM101, TMEM102, TMEM106B, TMEM109,
TMEM11, TMEM115, TMEM116, TMEM117, TMEM120A, TMEM120B, TMEM121, TMEM126A, TMEM126B, TMEM127, TMEM128, TMEM129, TMEM131, TMEM132A, TMEM132B, TMEM134, TMEM135, TMEM138, TMEM140, TMEM141, TMEM143, TMEM144, TMEM147, TMEM14A, TMEM14B,
TMEM14C, TMEM150A, TMEM150B, TMEM160, TMEM161A, TMEM161B, TMEM165, TMEM167A, TMEM167B, TMEM168, TMEM169, TMEM170A, TMEM170B, TMEM175, TMEM177, TMEM178B, TMEM179, TMEM179B, TMEM18, TMEM181, TMEM182, TMEM183A, TMEM184A, TMEM184C, TMEM185B,
TMEM186, TMEM187, TMEM192, TMEM198, TMEM200A, TMEM201, TMEM203, TMEM205, TMEM208, TMEM209, TMEM214, TMEM216, TMEM217, TMEM219, TMEM220, TMEM222, TMEM223, TMEM230, TMEM231, TMEM232, TMEM234, TMEM237, TMEM242, TMEM245, TMEM248,
TMEM25, TMEM250, TMEM253, TMEM254, TMEM256, TMEM256-PLSCR3, TMEM258, TMEM259, TMEM260, TMEM263, TMEM266, TMEM267, TMEM268, TMEM272, TMEM33, TMEM38A, TMEM39A, TMEM39B, TMEM41A, TMEM41B, TMEM43, TMEM44, TMEM45A, TMEM50A, TMEM50B,
TMEM53, TMEM59, TMEM60, TMEM62, TMEM63A, TMEM63B, TMEM65, TMEM67, TMEM68, TMEM69, TMEM70, TMEM74, TMEM79, TMEM80, TMEM82, TMEM86B, TMEM87A, TMEM8B, TMEM94, TMEM97, TMEM98, TMEM9B, TMF1, TMLHE, TMOD2,
TMOD3, TMPO, TMPRSS6, TMPRSS9, TMSB10, TMT1B, TMTC2, TMTC3, TMTC4, TMUB1, TMUB2, TMX1, TMX2, TMX3, TNFAIP1, TNFAIP2, TNFAIP3, TNFAIP8, TNFRSF10A, TNFRSF10C, TNFRSF10D, TNFRSF11A, TNFRSF12A, TNFRSF14, TNFRSF1A,
TNFRSF21, TNFSF4, TNIP1, TNIP2, TNK2, TNKS, TNKS2, TNNI3K, TNNT1, TNNT2, TNPO1, TNPO2, TNPO3, TNRC6A, TNRC6B, TNRC6C, TNS1, TNS2, TOB1, TOB2, TOE1, TOGARAM1, TOGARAM2, TOLLIP, TOM1,
TOM1L1, TOM1L2, TOMM20, TOMM22, TOMM34, TOMM40, TOMM5, TOMM6, TOMM7, TOMM70, TOP1, TOP2A, TOP3A, TOP3B, TOP6BL, TOPBP1, TOPORS, TOR1A, TOR1AIP1, TOR1AIP2, TOR1B, TOR2A, TOR4A, TOX3, TOX4,
TP53, TP53BP1, TP53BP2, TP53I11, TP53I13, TP53I3, TP53INP1, TP73, TPD52, TPD52L1, TPD52L2, TPGS1, TPGS2, TPH2, TPI1, TPK1, TPM1, TPM3, TPM4, TPP1, TPP2, TPPP, TPR, TPRA1, TPRG1L,
TPRKB, TPRN, TPST1, TPT1, TPX2, TRA2A, TRA2B, TRABD, TRABD2A, TRABD2B, TRADD, TRAF1, TRAF2, TRAF6, TRAF7, TRAFD1, TRAIP, TRAK1, TRAK2, TRAM1, TRAP1, TRAPPC1, TRAPPC10, TRAPPC11, TRAPPC12,
TRAPPC13, TRAPPC14, TRAPPC2, TRAPPC2B, TRAPPC2L, TRAPPC3, TRAPPC4, TRAPPC5, TRAPPC6A, TRAPPC6B, TRAPPC8, TRAPPC9, TRAV13-2, TRAV40, TRAV41, TRBV14, TRDMT1, TREX1, TREX2, TRGV1, TRIAP1, TRIB1, TRIB3, TRIM13, TRIM15,
TRIM16, TRIM16L, TRIM23, TRIM24, TRIM25, TRIM26, TRIM27, TRIM28, TRIM33, TRIM35, TRIM36, TRIM39, TRIM4, TRIM41, TRIM44, TRIM46, TRIM47, TRIM50, TRIM52, TRIM59, TRIM62, TRIM65, TRIM67, TRIM69, TRIM74,
TRIP10, TRIP11, TRIP12, TRIP13, TRIP4, TRIQK, TRIR, TRIT1, TRMO, TRMT1, TRMT10A, TRMT10B, TRMT10C, TRMT11, TRMT112, TRMT13, TRMT1L, TRMT2A, TRMT44, TRMT5, TRMT6, TRMT61A, TRMT61B, TRMU, TRNAU1AP,
TRNP1, TRNT1, TRO, TROAP, TRPC4AP, TRPC7, TRPM4, TRPM7, TRPT1, TRPV2, TRUB1, TRUB2, TSACC, TSC1, TSC2, TSC22D2, TSC22D3, TSC22D4, TSEN15, TSEN2, TSEN54, TSFM, TSG101, TSGA10, TSHR,
TSHZ1, TSHZ2, TSLIG1, TSLIG2, TSLIG3A, TSLIG3B, TSLIG3C, TSN, TSNARE1, TSNAX, TSNAX-DISC1, TSNAXIP1, TSPAN1, TSPAN10, TSPAN12, TSPAN17, TSPAN3, TSPAN31, TSPAN4, TSPYL2, TSPYL4, TSR1, TSR2, TSR3, TSSC4,
TSSK3, TSSK6, TSTD2, TTBK1, TTBK2, TTC1, TTC13, TTC14, TTC16, TTC17, TTC19, TTC21A, TTC21B, TTC23, TTC23L, TTC24, TTC27, TTC28, TTC3, TTC31, TTC32, TTC33, TTC38, TTC39A, TTC39C,
TTC4, TTC5, TTC6, TTC8, TTC9C, TTF1, TTI1, TTI2, TTK, TTL, TTLL1, TTLL11, TTLL12, TTLL13, TTLL4, TTLL5, TTLL9, TTPAL, TTR, TTYH1, TUBA1B, TUBA1C, TUBA4A, TUBB, TUBB2A,
TUBB3, TUBB4B, TUBD1, TUBE1, TUBG1, TUBG2, TUBGCP2, TUBGCP3, TUBGCP4, TUBGCP5, TUBGCP6, TUFM, TUFT1, TULP2, TULP3, TULP4, TUSC2, TUT1, TUT4, TUT7, TVP23B, TVP23C, TWF1, TWNK, TXLNA,
TXLNG, TXN2, TXNDC11, TXNDC12, TXNDC15, TXNDC16, TXNDC17, TXNDC5, TXNDC9, TXNL1, TXNL4A, TXNL4B, TXNRD1, TXNRD2, TXNRD3, TYK2, TYRO3, TYSND1, TYW1, TYW1B, TYW2, TYW3, TYW5, TZMP1, U2AF1,
U2AF1L4, U2AF2, U2SURP, UACA, UAP1, UBA1, UBA2, UBA5, UBA52, UBA6, UBA7, UBAC1, UBAC2, UBALD1, UBALD2, UBAP1, UBAP1L, UBAP2, UBAP2L, UBB, UBC, UBE2A, UBE2B, UBE2D1, UBE2D2,
UBE2D3, UBE2D4, UBE2E1, UBE2F, UBE2F-SCLY, UBE2G1, UBE2G2, UBE2H, UBE2I, UBE2J2, UBE2L3, UBE2L6, UBE2M, UBE2N, UBE2Q1, UBE2R2, UBE2S, UBE2T, UBE2V1, UBE2V2, UBE2W, UBE2Z, UBE3A, UBE3B, UBE3C,
UBE3D, UBE4A, UBE4B, UBFD1, UBIAD1, UBL3, UBL5, UBL7, UBN1, UBN2, UBOX5, UBP1, UBQLN1, UBQLN4, UBR1, UBR2, UBR3, UBR4, UBR5, UBR7, UBTD1, UBTF, UBXN1, UBXN10, UBXN11,
UBXN2A, UBXN2B, UBXN4, UBXN6, UBXN8, UCHL3, UCHL5, UCK1, UCKL1, UEVLD, UFC1, UFD1, UFL1, UFM1, UFSP2, UGDH, UGGT1, UGGT2, UGP2, UGT2A3, UGT2B10, UGT2B4, UGT2B7, UHMK1, UHRF1,
UHRF2, UIMC1, ULBP1, ULK1, ULK3, ULK4, UMAD1, UMPS, UNC119, UNC13A, UNC13B, UNC45A, UNC50, UNC79, UNC80, UNC93B1, UNG, UNK, UNKL, UPF1, UPF2, UPF3B, UPK2, UPK3BL1, UPP2,
UQCC1, UQCC2, UQCC3, UQCC4, UQCC5, UQCC6, UQCR10, UQCR11, UQCRB, UQCRC1, UQCRC2, UQCRH, UQCRQ, URB1, URB2, URGCP, URI1, URM1, UROD, UROS, USB1, USE1, USF1, USF2, USF3,
USH1G, USH2A, USHBP1, USO1, USP1, USP10, USP11, USP12, USP14, USP15, USP16, USP17L23, USP19, USP2, USP20, USP21, USP22, USP24, USP27X, USP28, USP3, USP30, USP31, USP32, USP33,
USP34, USP35, USP36, USP37, USP38, USP39, USP4, USP40, USP42, USP43, USP44, USP45, USP47, USP48, USP5, USP53, USP54, USP6NL, USP7, USP8, USP9X, USPL1, UTP11, UTP14A, UTP15,
UTP18, UTP20, UTP23, UTP25, UTP3, UTP4, UTP6, UTRN, UTS2B, UVRAG, UVSSA, UXS1, UXT, VAC14, VAMP1, VAMP2, VAMP3, VAMP4, VAMP5, VAMP7, VAMP8, VAPA, VAPB, VARS1, VARS2,
VASH2, VASP, VAT1L, VAX2, VBP1, VCF1, VCF2, VCP, VCPIP1, VCPKMT, VDAC2, VDAC3, VEGFA, VEZT, VGF, VGLL4, VHL, VILL, VIP, VIPAS39, VIRMA, VKORC1, VKORC1L1, VLDLR, VMA12,
VMA21, VMA22, VMAC, VMP1, VNN3P, VPS11, VPS13B, VPS13D, VPS16, VPS18, VPS25, VPS26A, VPS26B, VPS26C, VPS28, VPS29, VPS33A, VPS33B, VPS35L, VPS36, VPS37A, VPS37B, VPS37C, VPS37D, VPS39,
VPS41, VPS45, VPS4A, VPS4B, VPS50, VPS51, VPS52, VPS53, VPS54, VPS72, VPS8, VPS9D1, VRK1, VRK3, VRTN, VSIG10, VSIR, VSNL1, VTA1, VTI1A, VTI1B, VTN, VWA5B2, VWA7, VWA8,
VWC2L, VXN, WAC, WAPL, WARS1, WARS2, WASF1, WASF2, WASHC2A, WASHC2C, WASHC3, WASHC4, WASHC5, WASL, WBP11, WBP1L, WBP2, WBP4, WDCP, WDFY1, WDFY2, WDHD1, WDPCP, WDR1, WDR11,
WDR12, WDR13, WDR18, WDR20, WDR24, WDR25, WDR26, WDR27, WDR3, WDR31, WDR33, WDR35, WDR36, WDR37, WDR38, WDR4, WDR41, WDR43, WDR45, WDR45B, WDR46, WDR47, WDR48, WDR5, WDR53,
WDR54, WDR55, WDR59, WDR5B, WDR6, WDR62, WDR7, WDR70, WDR73, WDR74, WDR75, WDR76, WDR77, WDR81, WDR83, WDR83OS, WDR87, WDR89, WDR90, WDR91, WDR93, WDSUB1, WDTC1, WEE1, WFDC3,
WFIKKN1, WFS1, WHAMM, WHR1, WHRN, WIPF2, WIPI1, WIPI2, WIZ, WNK1, WNK3, WNK4, WNT1, WNT10A, WNT2B, WRAP53, WRAP73, WRN, WRNIP1, WSB1, WSB2, WTAP, WTIP, WWC2, WWOX,
WWP1, WWP2, XAB2, XBP1, XIAP, XKR9, XPC, XPNPEP1, XPNPEP3, XPO1, XPO4, XPO5, XPO6, XPO7, XPOT, XRCC1, XRCC2, XRCC3, XRCC4, XRCC5, XRCC6, XRN1, XRN2, XRRA1, XTBD1,
XXYLT1, XYLB, YAE1, YAF2, YAP1, YARS1, YARS2, YBEY, YBX1, YBX3, YDJC, YEATS4, YES1, YIF1A, YIF1B, YIPF1, YIPF2, YIPF3, YIPF4, YIPF5, YIPF6, YJU2, YJU2B, YKT6, YLPM1,
YME1L1, YOD1, YPEL1, YPEL2, YPEL3, YPEL5, YRDC, YTHDC1, YTHDC2, YTHDF1, YTHDF2, YTHDF3, YWHAB, YWHAE, YWHAG, YWHAH, YWHAQ, YWHAZ, YY1, YY1AP1, ZAR1L, ZBBX, ZBED11, ZBED5, ZBED6,
ZBED8, ZBED8L, ZBTB1, ZBTB11, ZBTB12, ZBTB14, ZBTB17, ZBTB18, ZBTB20, ZBTB21, ZBTB22, ZBTB24, ZBTB25, ZBTB26, ZBTB33, ZBTB34, ZBTB35, ZBTB37, ZBTB38, ZBTB4, ZBTB40, ZBTB41, ZBTB42, ZBTB43, ZBTB44,
ZBTB45, ZBTB48, ZBTB49, ZBTB5, ZBTB6, ZBTB7A, ZBTB7B, ZBTB8B, ZBTB9, ZC2HC1A, ZC3H10, ZC3H11A, ZC3H11D, ZC3H12A, ZC3H12C, ZC3H13, ZC3H14, ZC3H15, ZC3H18, ZC3H3, ZC3H4, ZC3H6, ZC3H7A, ZC3H7B, ZC3HC1,
ZC4H2, ZCCHC14, ZCCHC17, ZCCHC2, ZCCHC24, ZCCHC4, ZCCHC7, ZCCHC8, ZCCHC9, ZCRB1, ZCWPW1, ZCWPW2, ZDHHC1, ZDHHC12, ZDHHC14, ZDHHC16, ZDHHC17, ZDHHC18, ZDHHC21, ZDHHC23, ZDHHC24, ZDHHC3, ZDHHC4, ZDHHC5, ZDHHC6,
ZDHHC7, ZDHHC9, ZEB1, ZER1, ZFAND1, ZFAND2A, ZFAND2B, ZFAND3, ZFAND4, ZFAND5, ZFAND6, ZFAT, ZFC3H1, ZFHX2, ZFP1, ZFP14, ZFP2, ZFP28, ZFP30, ZFP36, ZFP36L1, ZFP37, ZFP41, ZFP62, ZFP64,
ZFP69, ZFP69B, ZFP82, ZFP90, ZFP91, ZFP91-CNTF, ZFPL1, ZFPM1, ZFPM2, ZFR, ZFTRAF1, ZFY, ZFYVE1, ZFYVE16, ZFYVE19, ZFYVE21, ZFYVE27, ZFYVE28, ZFYVE9, ZG16B, ZGPAT, ZGRF1, ZHX1, ZHX1-C8orf76, ZHX3,
ZIC2, ZIK1, ZKSCAN1, ZKSCAN2, ZKSCAN3, ZKSCAN4, ZKSCAN5, ZKSCAN7, ZKSCAN8, ZMAT1, ZMAT2, ZMAT3, ZMAT5, ZMIZ1, ZMIZ2, ZMPSTE24, ZMYM3, ZMYM4, ZMYM5, ZMYM6, ZMYND10, ZMYND11, ZMYND12, ZMYND19, ZMYND8,
ZNF10, ZNF106, ZNF112, ZNF114, ZNF117, ZNF12, ZNF121, ZNF132, ZNF133, ZNF134, ZNF135, ZNF136, ZNF138, ZNF14, ZNF140, ZNF142, ZNF143, ZNF146, ZNF148, ZNF154, ZNF155, ZNF16, ZNF160, ZNF165, ZNF169,
ZNF17, ZNF174, ZNF175, ZNF18, ZNF180, ZNF181, ZNF182, ZNF184, ZNF185, ZNF189, ZNF19, ZNF195, ZNF197, ZNF2, ZNF20, ZNF200, ZNF202, ZNF205, ZNF207, ZNF211, ZNF212, ZNF213, ZNF214, ZNF217, ZNF219,
ZNF221, ZNF222, ZNF223, ZNF224, ZNF225, ZNF226, ZNF227, ZNF229, ZNF23, ZNF230, ZNF232, ZNF233, ZNF234, ZNF235, ZNF239, ZNF24, ZNF248, ZNF25, ZNF251, ZNF253, ZNF254, ZNF256, ZNF26, ZNF260, ZNF263,
ZNF264, ZNF266, ZNF268, ZNF274, ZNF276, ZNF277, ZNF28, ZNF280A, ZNF280B, ZNF280C, ZNF280D, ZNF281, ZNF282, ZNF283, ZNF284, ZNF285, ZNF286A, ZNF286B, ZNF292, ZNF296, ZNF3, ZNF30, ZNF302, ZNF304, ZNF316,
ZNF317, ZNF318, ZNF319, ZNF32, ZNF320, ZNF321P, ZNF324, ZNF324B, ZNF326, ZNF329, ZNF331, ZNF333, ZNF334, ZNF335, ZNF337, ZNF33A, ZNF33B, ZNF34, ZNF341, ZNF343, ZNF345, ZNF346, ZNF35, ZNF350, ZNF354A,
ZNF354B, ZNF354C, ZNF358, ZNF37A, ZNF382, ZNF383, ZNF384, ZNF385A, ZNF391, ZNF394, ZNF395, ZNF396, ZNF397, ZNF398, ZNF404, ZNF407, ZNF408, ZNF410, ZNF414, ZNF416, ZNF417, ZNF418, ZNF419, ZNF420, ZNF425,
ZNF426, ZNF428, ZNF431, ZNF432, ZNF436, ZNF438, ZNF439, ZNF44, ZNF440, ZNF442, ZNF443, ZNF444, ZNF445, ZNF446, ZNF449, ZNF45, ZNF451, ZNF460, ZNF461, ZNF468, ZNF470, ZNF473, ZNF48, ZNF484, ZNF485,
ZNF487, ZNF490, ZNF491, ZNF493, ZNF496, ZNF497, ZNF500, ZNF501, ZNF503, ZNF507, ZNF510, ZNF511, ZNF511-PRAP1, ZNF512, ZNF512B, ZNF513, ZNF514, ZNF517, ZNF518A, ZNF519, ZNF521, ZNF524, ZNF525, ZNF526, ZNF527,
ZNF528, ZNF529, ZNF530, ZNF540, ZNF543, ZNF544, ZNF546, ZNF547, ZNF548, ZNF549, ZNF550, ZNF551, ZNF552, ZNF554, ZNF555, ZNF556, ZNF557, ZNF558, ZNF561, ZNF562, ZNF563, ZNF564, ZNF565, ZNF566, ZNF567,
ZNF568, ZNF569, ZNF570, ZNF571, ZNF572, ZNF573, ZNF574, ZNF575, ZNF576, ZNF577, ZNF579, ZNF580, ZNF581, ZNF582, ZNF583, ZNF584, ZNF585A, ZNF585B, ZNF586, ZNF587, ZNF587B, ZNF589, ZNF593, ZNF594, ZNF596,
ZNF597, ZNF598, ZNF599, ZNF600, ZNF605, ZNF606, ZNF607, ZNF609, ZNF610, ZNF611, ZNF613, ZNF614, ZNF615, ZNF616, ZNF619, ZNF620, ZNF621, ZNF622, ZNF623, ZNF624, ZNF625, ZNF625-ZNF20, ZNF626, ZNF627, ZNF628,
ZNF629, ZNF638, ZNF639, ZNF641, ZNF644, ZNF646, ZNF649, ZNF652, ZNF653, ZNF654, ZNF655, ZNF658, ZNF664, ZNF667, ZNF668, ZNF669, ZNF672, ZNF674, ZNF675, ZNF682, ZNF684, ZNF688, ZNF689, ZNF691, ZNF692,
ZNF695, ZNF696, ZNF697, ZNF699, ZNF7, ZNF70, ZNF700, ZNF701, ZNF703, ZNF706, ZNF707, ZNF709, ZNF71, ZNF714, ZNF721, ZNF736, ZNF74, ZNF740, ZNF746, ZNF747, ZNF749, ZNF75A, ZNF75D, ZNF76, ZNF761,
ZNF764, ZNF765, ZNF766, ZNF768, ZNF770, ZNF771, ZNF772, ZNF773, ZNF774, ZNF775, ZNF776, ZNF778, ZNF780A, ZNF780B, ZNF781, ZNF782, ZNF783, ZNF784, ZNF786, ZNF787, ZNF788P, ZNF789, ZNF79, ZNF790, ZNF791,
ZNF792, ZNF793, ZNF799, ZNF8, ZNF800, ZNF805, ZNF808, ZNF81, ZNF813, ZNF814, ZNF816, ZNF821, ZNF823, ZNF827, ZNF829, ZNF83, ZNF830, ZNF835, ZNF836, ZNF837, ZNF839, ZNF84, ZNF841, ZNF843, ZNF845,
ZNF846, ZNF850, ZNF852, ZNF853, ZNF862, ZNF865, ZNF875, ZNF878, ZNF879, ZNF91, ZNF92, ZNF93, ZNFX1, ZNG1A, ZNG1B, ZNG1C, ZNG1E, ZNG1F, ZNHIT1, ZNHIT2, ZNHIT3, ZNHIT6, ZNRD2, ZNRF1, ZNRF2,
ZNRF3, ZPR1, ZRANB2, ZRANB3, ZSCAN12, ZSCAN16, ZSCAN18, ZSCAN2, ZSCAN20, ZSCAN21, ZSCAN22, ZSCAN23, ZSCAN25, ZSCAN26, ZSCAN29, ZSCAN30, ZSCAN31, ZSCAN32, ZSCAN5A, ZSCAN9, ZSWIM3, ZSWIM4, ZSWIM6, ZSWIM7, ZSWIM8,
ZSWIM9, ZUP1, ZW10, ZWILCH, ZWINT, ZXDC, ZZEF1, ZZZ3
